GO term: NAD+-dinitrogen-reductase ADP-D-ribosyltransferase activity
Species: Mus musculus
Database: Gene Ontology annotations
Description: Catalysis of the reaction: NAD+ + [dinitrogen reductase] = nicotinamide + ADP-D-ribosyl-[dinitrogen reductase].
Identifier: GO:0030701
Synonyms: NAD-dinitrogen-reductase ADP-D-ribosyltransferase activity
Parent terms: is a pentosyltransferase activity
Aspect: molecular function
Evidence codes: IEA electronic annotation; ISO sequence orthology

Genes annotated directly (1):
- Neurl4 (neuralized E3 ubiquitin protein ligase 4): enables, IEA; ISO PMID:35157000
